EPCIP-AS1 (Homo sapiens): relations recorded in curated interaction databases

EPCIP-AS1 interacts with DDX39A (BioGRID) [PMID 32393512].